Organism: Homo sapiens
Source: Enrichr library GO Biological Process 2026
Set type: genes annotated to a Gene Ontology biological process
Resource: http://www.geneontology.org/

Genes (177):
ULK2, SPG11, PIK3C3, VIPAS39, ATG5, ATG10, PEX2, CHMP6, VPS18, RIMOC1, SRC, ATG7, MTMR14, MAP1LC3C, VPS11, PDCD6IP, VPS28, ATG12, UBQLN1, PGAM5, WDR45B, STING1, VTA1, USP30, UVRAG,
UBA5, RAB39A, SNX30, ZFYVE26, ARFIP2, PIP4K2B, RAB2A, VCP, WDR81, VAMP7, LIX1L, TCIRG1, VPS16, LIX1, SPATA33, RNF213, LRBA, VPS4A, TECPR1, TMEM74, GABARAPL1, RAB7A, RTN3, HDAC10, VPS39,
PIK3R4, ACBD5, NIPSNAP2, ATG13, MVB12A, HGS, CHMP7, ZFYVE1, ARHGAP26, VPS37A, AFG2B, MAP1LC3B, STX17, CLN3, VPS37D, ILRUN, WIPI1, ATG4B, ATP13A2, RUBCNL, RB1CC1, PRKN, ULK1, VTI1A, LGALS8,
EPG5, UFC1, VPS37C, TSG101, UFL1, SNAP47, VPS33A, OGT, SNX14, ARMC3, RAB3GAP2, UFM1, PIP4K2A, ATG16L1, TOM1, GAA, PHB2, UBAC2, DDRGK1, CLEC16A, STX4, ABI2, ATG4D, CHMP3, SNAP29,
VPS4B, ATG14, CHMP4A, SEC22B, VAMP8, VPS36, BECN2, RETREG3, ULK3, BNIP3, C9orf72, VTI1B, LAMP2, GABARAPL2, AUP1, RETREG1, MAP1LC3B2, STAM, CHMP4C, ATG4C, VPS41, MFSD8, UBXN6, KLHL3, EI24,
TEX264, ATG9B, CHMP4B, PLEKHM1, ATG4A, CHMP1B, VPS33B, VPS13D, STBD1, ARL8B, STAM2, NBR1, PLAA, ATG9A, EIF2S1, CHMP1A, FUNDC1, ATG2B, PJVK, VPS13A, WIPI2, SQSTM1, SNX7, ATG2A, WDR45,
TBK1, YOD1, CHMP2B, ATM, IRGM, AMBRA1, NIPSNAP1, CHMP2A, BECN1, SNF8, VPS13C, SEC62, ATG3, PEX5, VPS37B, CTSK, CALCOCO2, PINK1, CCPG1, VPS25, SPART, GABARAP, MTMR3, WDFY3, TBC1D5,
MAP1LC3A, CHMP5

Set: Macroautophagy (GO:0016236)
